# protein localization to vacuolar membrane

Organism: Rattus norvegicus
Source: Gene Ontology annotations
Aspect: biological process
Evidence codes: ISO sequence orthology

A process in which a protein is transported to, or maintained in, a location within a vacuolar membrane.

Genes annotated directly (1):
- Sh3glb1 (SH3 domain -containing GRB2-like endophilin B1): involved in, ISO

Identifier: GO:1903778
Synonyms: protein localisation in vacuolar membrane; protein localisation to vacuolar membrane; protein localization in vacuolar membrane
Parent terms: is a protein localization to membrane; is a protein localization to vacuole
